Organism: Mus musculus
Source: Mouse Genome Informatics, Mammalian Phenotype annotations of single-gene genotypes

Genes whose perturbation gives this phenotype (20):
- Aqp11 (aquaporin 11): Aqp11<tm1.1(KOMP)Vlcg>/Aqp11<+>
- Bmp2k (BMP2 inducible kinase): Bmp2k<em1(IMPC)J>/Bmp2k<em1(IMPC)J>
- Cnnm4 (cyclin M4): Cnnm4<tm1a(EUCOMM)Wtsi>/Cnnm4<tm1a(EUCOMM)Wtsi> PMID:24339795
- Dbr1 (debranching RNA lariats 1): Dbr1<tm1.1(KOMP)Vlcg>/Dbr1<+>
- Fam217b (family with sequence similarity 217, member B): Fam217b<tm1.1(KOMP)Vlcg>/Fam217b<tm1.1(KOMP)Vlcg>
- Grn (granulin): Grn<tm1.1Aidi>/Grn<tm1.1Aidi> PMID:30271659
- Lpar4 (lysophosphatidic acid receptor 4): Lpar4<tm1.1(KOMP)Vlcg>/Y; Lpar4<tm1.1(KOMP)Vlcg>/Lpar4<tm1.1(KOMP)Vlcg>
- Mars2 (methionine-tRNA synthetase 2 (mitochondrial)): Mars2<tm1.1(KOMP)Vlcg>/Mars2<+>
- Mrgpre (MAS-related GPR, member E): Mrgpre<tm1.1(KOMP)Vlcg>/Mrgpre<tm1.1(KOMP)Vlcg>
- Myh1 (myosin, heavy polypeptide 1, skeletal muscle, adult): Myh1<tm1b(KOMP)Wtsi>/Myh1<tm1b(KOMP)Wtsi>
- Myo1h (myosin 1H): Myo1h<tm1b(KOMP)Wtsi>/Myo1h<+>
- Pla2g2d (phospholipase A2, group IID): Pla2g2d<tm1.1(KOMP)Vlcg>/Pla2g2d<tm1.1(KOMP)Vlcg>
- Ptms (parathymosin): Ptms<tm1.1(KOMP)Wtsi>/Ptms<+>
- Rin3 (Ras and Rab interactor 3): Rin3<tm1.1(KOMP)Vlcg>/Rin3<tm1.1(KOMP)Vlcg>
- Rxfp4 (relaxin family peptide receptor 4): Rxfp4<tm1.1(KOMP)Vlcg>/Rxfp4<tm1.1(KOMP)Vlcg>
- Slc4a11 (solute carrier family 4, sodium bicarbonate transporter-like, member 11): Slc4a11<tm1.1Jrcy>/Slc4a11<tm1.1Jrcy> PMID:23942972
- Sprr3 (small proline-rich protein 3): Sprr3<tm1.1(KOMP)Vlcg>/Sprr3<tm1.1(KOMP)Vlcg>
- Toe1 (target of EGR1, member 1 (nuclear)): Toe1<tm1.1(KOMP)Vlcg>/Toe1<+>
- Tpcn1 (two pore channel 1): Tpcn1<tm1.1(KOMP)Vlcg>/Tpcn1<tm1.1(KOMP)Vlcg>
- Trpm7 (transient receptor potential cation channel, subfamily M, member 7): Trpm7<tm1Agry>/Trpm7<+> PMID:21045827

Phenotype: decreased urine magnesium level
lower than normal amount of magnesium in the urine
Identifier: MP:0011436
Synonyms: hypomagnesiuria
Parent terms: is a abnormal urine magnesium level
